Gene group: SMAD family (SMAD)
Species: Homo sapiens
Database: HGNC gene groups
Description: SMADs are intracellular proteins that transduce extracellular signals from transforming growth factor beta ligands to the nucleus where they activate downstream gene transcription.
Identifier: HGNC group 750

Members (8):
- SMAD6 (SMAD family member 6)
- SMAD2 (SMAD family member 2)
- SMAD5 (SMAD family member 5)
- SMAD7 (SMAD family member 7)
- SMAD1 (SMAD family member 1)
- SMAD9 (SMAD family member 9)
- SMAD4 (SMAD family member 4)
- SMAD3 (SMAD family member 3)
